mitochondrial outer membrane translocase complex
Sus scrofa, Gene Ontology annotations

A large complex of the mitochondrial outer membrane that mediates transport of proteins into all mitochondrial compartments.

Identifier: GO:0005742
Synonyms: mitochondrion outer membrane translocase complex
Parent terms: is a outer mitochondrial membrane protein complex
Child terms with annotated genes: SAM complex (3); TOM complex (1)
Aspect: cellular component
Evidence codes: IBA biological aspect of ancestor; IEA electronic annotation

Genes annotated directly (3):
- TOMM22 (translocase of outer mitochondrial membrane 22): part of, IBA
- TOMM40 (translocase of outer mitochondrial membrane 40): part of, IEA
- TOMM40L (translocase of outer mitochondrial membrane 40 like): part of, IBA

Genes annotated directly: part of, IEA; IBA (5):
- A0A8W4FA48
- TOMM20 (translocase of outer mitochondrial membrane 20)
- TOMM20L (translocase of outer mitochondrial membrane 20 like)
- TOMM5 (translocase of outer mitochondrial membrane 5)
- TOMM7 (translocase of outer mitochondrial membrane 7)

Further genes annotated to more specific terms (4):
MTX3 MTX2 MUL1 MTX1
